Organism: Homo sapiens
Source: Harmonizome
Protein domains predicted for gene products based on sequence similarity to known domain signatures

CAP1, CAP2 (Adenylate cyclase-associated CAP, N-terminal)
LACC1 (Cytotoxic necrotizing factor-like, catalytic)
POLR2A, ZNF768 (RNA polymerase II, heptapeptide repeat, eukaryotic)
CBL, CBLB, CBLC (Adaptor protein Cbl, PTB domain)
CCDC172 (Coiled-coil domain-containing protein 172)
EBF1, EBF2, EBF3, EBF4 (Transcription factor COE, conserved site)
PC (Carboxylase, conserved domain)
ATIC, CAD, CPS1 (Methylglyoxal synthase-like domain)
COA5 (Cytochrome c oxidase assembly protein PET191)
MTSS2 (I-BAR domain containing protein ABBA)
AKAP7, ASCC1, CNP, LENG9, UBASH3A (RNA ligase/cyclic nucleotide phosphodiesterase)
CNFN, PLAC8, PLAC8L1 (Uncharacterised protein family Cys-rich)
GTF2H5 (TFIIH subunit TTDA/Tfb5)
LY6G5C (Lymphocyte antigen 6 complex locus protein G5c)
TMEM160 (Transmembrane protein 160)
POU1F1 (Pituitary-specific positive transcription factor 1)
SRD5A1, SRD5A2 (3-oxo-5-alpha-steroid 4-dehydrogenase)
C10orf71, PROB1 (Domain of unknown function DUF4585)
PLPP3 (Lipid phosphate phosphohydrolase 3)
MTRR, NDOR1, NOS1, NOS2, NOS3, POR (NADPH-cytochrome p450 reductase, FAD-binding, alpha-helical domain-3)
ENPP7 (Ectonucleotide pyrophosphatase/phosphodiesterase family member 7)
TGFBR2 (Transforming growth factor beta receptor 2 ectodomain)
FARS2, FDXACB1 (Phenylalanine-tRNA ligase, beta subunit, ferrodoxin-fold anticodon-binding)
S1PR2 (EDG-5 sphingosine 1-phosphate receptor)
ADAMTS1 (Peptidase M12B, ADAM-TS1)
BRF1, BRF2, GTF2B, GTF2E1 (Zinc finger, TFIIB-type)
GATA3 (Transcription factor GATA-3)
USP11, USP15, USP32, USP4 (Ubiquitin-like domain, USP-type)
RPS27, RPS27L (Ribosomal protein S27e)
CCDC121, CCDC166 (Coiled-coil domain-containing protein 166/121)

Collection: InterPro Predicted Protein Domain Annotations
